Organism: Macaca mulatta
Source: Gene Ontology annotations
Aspect: molecular function
Evidence codes: IBA biological aspect of ancestor; IEA electronic annotation

Genes annotated directly (1):
- CLN5 (CLN5 lysosomal BMP synthase): enables, IBA

Genes annotated directly: enables, IEA (15):
- HPSE (heparanase)
- NEIL2 (nei like DNA glycosylase 2)
- NEIL1 (nei like DNA glycosylase 1)
- LOC698176 (lysozyme-like protein 1)
- MUTYH (mutY DNA glycosylase)
- MACROD1 (mono-ADP ribosylhydrolase 1)
- MANEA (mannosidase endo-alpha)
- MANEAL (mannosidase endo-alpha like)
- HPSE2 (heparanase 2 (inactive))
- LYZ (lysozyme)
- LYZL6 (lysozyme like 6)
- LOC693706 (lysozyme-like protein 1)
- CTBS (chitobiase)
- MACROD2 (mono-ADP ribosylhydrolase 2)
- CD38 (CD38 molecule)

Further genes annotated to more specific terms (102):
- HEXA (hexosaminidase subunit alpha)
- EDEM2 (ER degradation enhancing alpha-mannosidase like protein 2)
- HYAL2 (hyaluronidase 2)
- LYG1 (lysozyme g1)
- GANAB (glucosidase II alpha subunit)
- MBD4 (methyl-CpG binding domain 4, DNA glycosylase)
- AMY2B (amylase, alpha 2B (pancreatic))
- OGG1 (8-oxoguanine DNA glycosylase)
- AGL (amylo-alpha-1, 6-glucosidase, 4-alpha-glucanotransferase)
- MAN2A1 (mannosidase alpha class 2A member 1)
- CEMIP (cell migration inducing hyaluronidase 1)
- LYG2 (lysozyme g2)
- ADPRS (ADP-ribosylserine hydrolase)
- LCTL (lactase like)
- LYZL4 (lysozyme like 4)
- KLB (klotho beta)
- CEMIP2 (cell migration inducing hyaluronidase 2)
- MAN2C1 (mannosidase alpha class 2C member 1)
- NEU2 (neuraminidase 2)
- MANBA (mannosidase beta)
- KL (klotho)
- OTOGL (otogelin like)
- NEIL3 (nei like DNA glycosylase 3)
- SPAM1 (sperm adhesion molecule 1)
- TDG (thymine DNA glycosylase)
- GLA (galactosidase alpha)
- NEU3 (neuraminidase 3)
- IL1RAP (interleukin 1 receptor accessory protein)
- MAN2B2 (mannosidase alpha class 2B member 2)
- IDUA (alpha-L-iduronidase)
- A0A1D5RJU6
- GANC (glucosidase alpha, neutral C)
- LCT (lactase)
- HEXD (hexosaminidase D)
- OARD1 (O-acyl-ADP-ribose deacylase 1)
- SARM1 (sterile alpha and TIR motif containing 1)
- LOC703284 (acidic mammalian chitinase)
- MAN1C1 (mannosidase alpha class 1C member 1)
- GALC (galactosylceramidase)
- GM2A (ganglioside GM2 activator)
- NEU1 (neuraminidase 1)
- HYAL3 (hyaluronidase 3)
- FUCA1 (alpha-L-fucosidase 1)
- DCUN1D2 (defective in cullin neddylation 1 domain containing 2)
- GBA2 (glucosylceramidase beta 2)
- LALBA (lactalbumin alpha)
- NAGA (alpha-N-acetylgalactosaminidase)
- GAA (alpha glucosidase)
- GLB1L2 (galactosidase beta 1 like 2)
- GNE (glucosamine (UDP-N-acetyl)-2-epimerase/N-acetylmannosamine kinase)
- BST1 (bone marrow stromal cell antigen 1)
- MAN1A1 (mannosidase alpha class 1A member 1)
- ADPRH (ADP-ribosylarginine hydrolase)
- ENGASE (endo-beta-N-acetylglucosaminidase)
- UNG (uracil DNA glycosylase)
- SIRAL1 (SIR2 antiphage like 1)
- GLB1L3 (galactosidase beta 1 like 3)
- LOC114669773 (pancreatic alpha-amylase)
- PARG (poly(ADP-ribose) glycohydrolase)
- NAGLU (N-acetyl-alpha-glucosaminidase)
- MAN1A2 (mannosidase alpha class 1A member 2)
- OGA (O-GlcNAcase)
- GUSBA (glucuronidase, beta, a)
- SPACA5 (sperm acrosome associated 5)
- SI (sucrase-isomaltase)
- MAN2B1 (mannosidase alpha class 2B member 1)
- MAN2A2 (mannosidase alpha class 2A member 2)
- NEU4 (neuraminidase 4)
- EDEM1 (ER degradation enhancing alpha-mannosidase like protein 1)
- HEXB (hexosaminidase subunit beta)
- LOC713027 (pancreatic alpha-amylase)
- OVGP1 (oviductal glycoprotein 1)
- EDEM3 (ER degradation enhancing alpha-mannosidase like protein 3)
- QNG1 (Q-nucleotide N-glycosylase 1)
- MPG (N-methylpurine DNA glycosylase)
- GLB1L (galactosidase beta 1 like)
- OTOG (otogelin)
- MGAM (maltase-glucoamylase)
- HYAL1 (hyaluronidase 1)
- FUCA2 (alpha-L-fucosidase 2)
- PCNA (proliferating cell nuclear antigen)
- MAN1B1 (mannosidase alpha class 1B member 1)
- ABHD10 (abhydrolase domain containing 10, depalmitoylase)
- SPACA3 (sperm acrosome associated 3)
- HYAL4 (hyaluronidase 4)
- GLB1 (galactosidase beta 1)
- MYORG (myogenesis regulating glycosidase)
- GBE1 (1,4-alpha-glucan branching enzyme 1)
- MOGS (mannosyl-oligosaccharide glucosidase)
- SIRAL2 (SIR2 antiphage like 2)
- MGAM2 (maltase-glucoamylase 2 (putative))
- PGGHG (protein-glucosylgalactosylhydroxylysine glucosidase)
- DNPH1 (2'-deoxynucleoside 5'-phosphate N-hydrolase 1)
- SMUG1 (single-strand-selective monofunctional uracil-DNA glycosylase 1)
- DCTD (dCMP deaminase)
- CHIT1 (chitinase 1)
- TREH (trehalase)
- GBA3 (glucosylceramidase beta 3)
- NTHL1 (nth like DNA glycosylase 1)
- GBA1 (glucosylceramidase beta 1)
- ADPRHL1 (ADP-ribosylhydrolase like 1)
- CHIA (chitinase acidic)

GO term: hydrolase activity, acting on glycosyl bonds
Catalysis of the hydrolysis of any glycosyl bond.
Identifier: GO:0016798
Synonyms: glycosidase activity
Parent terms: is a hydrolase activity
Child terms with annotated genes: hydrolase activity, hydrolyzing O-glycosyl compounds (89); hydrolase activity, hydrolyzing N-glycosyl compounds (30)
